Organism: Mus musculus
Source: miEAA, miRPathDB GO Biological process mature

microRNAs (4):
mmu-miR-1948-3p, mmu-miR-466b-5p, mmu-miR-466c-5p, mmu-miR-466o-5p

microRNA set: positive regulation of protein phosphorylation
